Organism: Homo sapiens
Source: ChEA3 tissue library, endocrine glands
Content: genes co-expressed with the factor in samples of this tissue

Co-expressed genes (300):
GBP1, EMP1, ERRFI1, ARL14, ATF3, SRF, BMP2, CCN2, TRIB1, TP53BP2, IL36R, CIMAP1C, FOSB, CSRNP1, SOCS3, RPL7L1P2, AGR3, EGR3, RP11-193I22.2, JUND, ARC, SLC25A25, NR4A1, RRAD, RPL36AP41,
IL33R, IRF6, KCNA1, ITPKC, EGR2, SELE, PROM1, DUSP14, GPR183, SGMS2, CTD-2024I7.1, GPRC5A, TPPP, SYNE1, LONRF3, ZFP36, UBC, MCL1, RPS16P5, RP11-191A15.1, BTG2, FOXJ1, LMNA, DGKD, ZBED2,
MAP3K14, RP11-274J7.3, RP11-49K24.9, CCN1, AC002366.3, LBH, CLDN4, TRAK1, HSPA1A, ARAP2, IGSF9B, HOMER1, CSRP1, RP11-631M6.3, ENPP1, USP54, GRAMD2B, CMAHP, GPAT3, FOS, VCL, WEE1, ENTREP1, ANXA1, EHD4,
JUNB, TEKT1, CTNND1, RP11-295B17.6, CH507-9B2.1, TES, FOXA2, PTPN21, IGHV1-68, CYTH1, RNF144B, VMP1, DUSP1, GAPDHP49, NFATC1, KDM6B, PXDC1, TENT5B, EGR1, ARID5A, SAT1, CFAP126, SEMA4A, RP11-137L10.5, RAB7B,
MYADM, ELOA3P, RAB11FIP1, SUN1, SH3BP4, ABHD3, ZNF165, CTC-232P5.4, RP11-731D1.1, C6orf118, DUSP2, FNBP1, ARHGEF34P, LRIG1, SLC7A6, NR4A2, CCL8, DTHD1, DDX5, JADE1, ST6GALNAC2, CHMP4BP1, RP11-342F17.1, FHIP1B, LY75,
ADGRA3, PRDM2, RUBCNL, LONRF1, CCL2, PRSS48, KLF5, RPL36AP33, ASAH1, MYO5C, MLLT1, SLC20A2, AIF1L, PLCH1, KANK1, RCBTB2, IGHV3OR16-12, RYR2, IVNS1ABP, HNRNPH1, ANKRD13A, JUN, NEDD9, IER2, PLA2G4F,
RNASET2, NANOGP2, KLHL3, PLEKHO2, ARHGEF5, AOPEP, BCL2L11, METRNL, SF1, FGFR2, CAST, MEF2D, CDR2, F11R, VPS37B, PHF2, AFDN, MAGI1, MARF1, COL23A1, GLCCI1, AMY2B, CNNM4, ARHGAP20, AFAP1L2,
RP11-437B10.1, RP11-312B8.2, BHLHE40, SLC10A6, GRHL2, ZSCAN18, IGKV2-40, PRAG1, EPC2, SWAP70, CDS1, RP11-486B10.4, KCNQ5, NUDT16L2P, LIMK2, RIPK1, CDC50B, ANXA9, EEF1DP3, TAMALIN, ZNF248, OSM, TJP2, MATN2, RP11-73M18.11,
DDX17, DPT, WDR1, MAN1A2P1, POGZ, TG, ZDHHC23, SYNCRIP, RP11-745A24.1, SH3RF1, PALLD, TNRC18, CABIN1, RBL2, PRMT9, KRT87P, DENND11, TBCAP3, TMTC2, BMP7, IFT140, RBMXL1, RP1-131F15.2, CIMAP1B, KCTD10,
RP11-553L6.3, IPCEF1, DCAF8, TRIM69, SDC2, PLAAT2, SULF1, TDRP, PLEKHG3, RP13-766D20.1, NBPF14, EPHA3, HNRNPLL, ERLIN2, CCL4, ATXN7, GALNT3, NUAK2, CH17-64J14.4, PUM2, SLC4A4, ARHGEF7, RP5-827A12.2, ASAP2, PBX4,
TAPBPL, FHDC1, PPP1R14C, NPHP4, PLXNA2, DDX3X, ATXN1, CSGALNACT1, CRYAB, MTND5P15, DNAJB11, DUSP6, TMPRSS13, RP11-96J19.1, PPFIBP2, RORC, RBPMS, RECQL5, N4BP1, ZMYND11, GLUL, SVIL, TEKT2, RP11-317F20.2, CDH1,
DRC1, EPB41L5, IQCN, OLFML2A, TPD52, ACVR1, RING1, CAPSL, RP11-106D4.3, RFTN1, RIPK3, ARHGEF11, SKI, NEK11, STIM1, DOP1A, PIK3CB, RP11-117N2.2, ARHGEF17, LUC7L2, TCEAL2, MYO15B, SMAD7, NFKBIZ, JUP

Transcription factor: KLF6 (KLF transcription factor 6)
